Set: abnormal vitamin a metabolism
Species: Mus musculus (genes given as human orthologs)
Database: Harmonizome dataset MPO Gene-Phenotype Associations
Description: altered ability to metabolize any of the vitamin A compounds, retinol, retinal (retinaldehyde) and retinoic acid; animals can not synthesize vitamin A de novo, but form it through oxidative cleavage of carotenoids supplied in the diet (Mammalian Phenotype Ontology, MP_0011233)
Link: http://www.informatics.jax.org/searches/Phat.cgi?id=MP:0011233
Set type: phenotype
Association: gene-phenotype associations from phenotyping studies of knockout mice
Measurement: association by various assays depending on phenotype

Genes (11):
RBP1 PLIN2 RPE65 STRA6 ADH7 ADH1C ALDH1A2 TTR RDH10 DHRS3 LRAT
